Compound: CLOFARABINE
Species: Homo sapiens
Database: Probes & Drugs

Targets (11):
- ADORA1 (adenosine A1 receptor): biochemical pActivity 5.64
- ADORA2A (adenosine A2a receptor): biochemical pActivity 4.66
- ADORA3 (adenosine A3 receptor): biochemical pActivity 4.74
- ADRA1A (adrenoceptor alpha 1A): biochemical pActivity 4.54
- PDE2A (phosphodiesterase 2A): biochemical pActivity 5.51
- PDE3A (phosphodiesterase 3A): biochemical pActivity 5.19
- PDE4D (phosphodiesterase 4D): biochemical pActivity 6.77
- POLA1 (DNA polymerase alpha 1, catalytic subunit): inhibitor
- RRM1 (ribonucleotide reductase catalytic subunit M1): inhibitor; biochemical pActivity 8.3
- RRM2 (ribonucleotide reductase regulatory subunit M2): inhibitor; biochemical pActivity 8.3
- RRM2B (ribonucleotide reductase regulatory TP53 inducible subunit M2B): inhibitor; drug target
